myosin filament (GO:0032982)
Caenorhabditis elegans, WormEnrichr library GO Cellular Component GeneRIF

Set type: genes linked to the term through PubMed papers that mention both

Genes (39):
ani-1 arx-1 cdc-37 cdc-42 chc-1 chn-1 cpna-1 cyk-1 cyk-4 dlk-1 fln-1 hmr-1 ina-1 ketn-1 let-502 let-99 mom-2 mrck-1 nmy-2 pak-1 par-4 par-6 pfn-1 plc-1 pph-6
ppk-1 rga-3 rga-4 rhgf-1 rho-1 sax-7 tni-1 ttn-1 unc-45 unc-54 unc-60 unc-82 unc-87 unc-94
